Gene list: l30
Species: Homo sapiens
Database: Harmonizome dataset GeneRIF Biological Term Annotations
Set type: biological term
Association: gene-biological term associations from literature-supported statements describing functions of genes
Measurement: association by literature curation

Genes (7):
RPL29, RPS19, MDM2, RPL11, RPL5, YAP1, RPL30
